granular vesicle
Macaca mulatta, Gene Ontology annotations

A cytoplasmic membrane-bounded vesicle of varying size, but usually larger than 45 nm, with an electron dense granular core, found in noradrenergic and peptidergic cells.

Identifier: GO:1990005
Parent terms: is a cytoplasmic vesicle
Aspect: cellular component
Evidence codes: IEA electronic annotation

Genes annotated directly (1):
- AZIN2 (antizyme inhibitor 2): located in, IEA
